Organism: Homo sapiens
Source: ChEA3 tissue library, colon
Content: genes co-expressed with the factor in samples of this tissue

Co-expressed genes (300):
SIN3B, SGSM2, TUBGCP6, CROCC, EML3, LTBP3, CSNK1G2, ZNF276, CLCN7, SSBP4, TAF1C, FBRSL1, RNF31, TMEM259, ATP13A1, GIGYF1, PLEKHM2, LDB1, FAAP100, MIB2, KMT2B, PTOV1, CRTC1, ANAPC2, CIC,
REXO1, FZR1, RFX1, SYMPK, PPP6R2, PNPLA6, TBC1D10B, SNRNP70, PRR12, ZNF316, CAPN10, PHF1, SCNN1D, PYCR2, DENND4B, GABBR1, PIDD1, JMJD7-PLA2G4B, ULK1, ZDHHC8, OGFR, DGKZ, LZTR1, HSF1, CPSF1,
ANKRD13D, CLASRP, PKD1P6, BTBD2, MLLT1, UBXN6, TYK2, ACAP3, XAB2, MAP2K7, HDAC10, NISCH, DPP7, MAP3K10, PHC2, INPPL1, MAP4K2, MMP17, PPP6R1, FBRS, FAM229A, FAM193B, RFNG, SEC31B, ABCA2,
OTUD5, TCF25, ABCA7, NPIPA1, ABHD17A, TOP3B, TJAP1, PRR14, GRAMD1A, MARCHF9, DEF8, INTS11, BAG6, TNK2, NPEPL1, ANO8, GIT1, MYO9B, EVI5L, SELENOO, TEKTIP1, EDC4, INTS1, HGS, STRN4,
HDAC7, MAN2A2, FBXO44, BRAT1, SIPA1, ATXN2L, PLA2G4B, LRSAM1, SLC25A28, USP19, AP2A1, SF1, MTA1, PBX2, STK11, AMDHD2, PLPPR2, EHMT2, AKAP8L, TBKBP1, PGS1, SEPTIN9, CTBP1, MAU2, RP4-583P15.15,
HEXD, ZNF865, RGL2, IL11RA, RXRB, CRTC3, USP20, PACS1, ALDH16A1, ZNF598, HDAC5, PPP1R9B, DMWD, PNKP, MAP3K3, CTB-50L17.10, NFKB2, ORAI1, MAPK8IP3, LTB4R, STARD3, MBD3, DHX34, PRKD2, PACS2,
TSC2, SUN2, UPF1, ZFTRAF1, AGAP2, CSNK1E, SLC12A9, SKIC2, ARHGEF1, STIMATE-MUSTN1, DXO, SCRIB, ADAMTS10, MFSD12, NELFB, CCNL2, RING1, WBP2, CABIN1, PITPNM2, MLLT6, ADGRB1, SETD1A, AKAP17A, TMEM86B,
SBF1, PKN1, POFUT2, AMPD2, KAT2A, DEXI, RBM38, SKI, ZNF76, RASA3, PIEZO1, ARHGAP4, RHOT2, PRRC2A, SLC26A11, STX10, SAMD4B, FAM89B, DVL1, PPP1R12C, CLK2, ATXN7L2, EME2, CRTC2, SETD1B,
RASSF1, ZMIZ2, BAP1, POLRMT, SNAPC4, POLL, MXD4, AGER, LMF2, ZNF862, RELT, C11orf68, SEMA4C, BICRA, NELFA, GNB2, TCF3, IQSEC1, CNOT3, NUBP2, INPP5E, LCAT, NPRL3, MARK4, FBF1,
AHDC1, POLG, AKT1, PABPC1L, LRCH4, DDX51, MAP3K11, SYNGAP1, CSAD, ZYX, CDC34, FHIP2B, ATP8B2, PYGO2, OAZ2, SFSWAP, TBCD, XPO6, USF2, KLF2, TMC6, EXOC7, RAF1, WDR6, RNF220,
POLM, SCYL1, EEF1D, NOTCH1, HSD17B1P1, RFLNB, CNN2, FRS3, SRF, AC004985.12, PLCG1, PCNX3, KIFC2, RNF166, MAN1B1, HMG20B, CARMIL2, KIAA0930, FLII, AP5Z1, SUFU, RHPN1, PRKACA, CIRBP, TCAP,
VPS16, MEGF6, TAFAZZIN, TBC1D17, NCAPH2, ZNF746, FXR2, TBC1D25, CRAMP1, KDM4B, NCOR2, CAMTA2, GDI1, CNTROB, AC138969.4, FCHO1, PTDSS2, LSM10, TRIM65, WIZ, PRRC2B, ARRDC2, CBX4, CYBC1, LAMA5

Transcription factor: FLYWCH1 (FLYWCH-type zinc finger 1)
